# Hyperplasia of the premaxilla

Organism: Homo sapiens
Source: Human Phenotype Ontology gene annotations

An abnormality of the premaxilla (the embryonic structure that forms the anterior part of the maxilla) causing it to appear relatively large in size compared to the other parts of the maxilla or other facial structures.

Genes in whose patients this phenotype was looked for and not seen (1):
- NFIX (nuclear factor I X): Malan overgrowth syndrome (OMIM:614753, 0/1)

Identifier: HP:0430029
Synonyms: Hyperplasia of the intermaxillary bone; Hyperplasia of the primary palate bone; Increased size of premaxilla; Increased size of the primary palate bone; Large premaxilla; Large primary palate bone
Parent terms: is a Abnormality of the premaxilla
